Gene list: cingulate cortex
Species: Mus musculus
Database: Enrichr library Allen Brain Atlas
Set type: genes expressed above or below the brain average in a brain structure
Resource: http://www.brain-map.org/

Up-regulated or higher (301):
Ulk3, Tmem127, KIAA1217, Mbd2, Phf5a, Clcn2, Txndc16, Sla, Rxfp1, Rhobtb2, Adgrf1, SLCO1A2, Tesk1, Frmpd4, Amt, Cacnb4, Bbs1, Dkkl1, Syngr1, Chsy3, Satb1, Rai14, Susd5, Slc7a1, Pamr1,
Sstr4, D130043K22Rik, Igsf9b, Trim32, Snw1, Tpd52, Pde1a, Slc8a1, Krt80, Cxadr, Vipr1, Rfx1, Rhbdl3, Nudt4, Ndst3, Higd1c, Tmem63c, Rnf186, C4ORF46, Fxyd7, Sgtb, LOC100129924, Hcfc2, Trmt1, Elp1,
Lactb2, Or4e2, B3galt2, Psd3, Shisa5, Hspbp1, Satb2, Bsn, B3galt1, Cpsf1, Wipi2, Ppwd1, Dusp7, Mybl1, Brd9, Septin3, Wipf2, Ccn3, Usp14, Dusp3, Bmp3, Sdk2, Kcnq5, Actr8, Entpd1,
Plpp7, Ltk, Ppm1k, Cort, Lratd2, Serpini1, Rab11fip4, Apba2, Top2b, Spock1, Wnt16, Snx25, Wdr45, Wnt10a, Ipo5, Chrna2, Psme4, Slc25a42, KIAA1107, Nsd3, Syf2, Chst7, Brd1, Tubgcp2, Lefty2,
Sag, Gng12, Tbc1d24, Rer1, Rbm6, Gnl2, Chmp4c, Eif2s2, Atf6, Osbpl3, Chn1, Ube2k, Ppp6c, Unc13a, Zbtb7a, Fer, Bak1, Col12a1, Tanc2, Slc15a4, Ppp1r27, Ndufb9, Wbp2, Dkk3, Nipal3,
Msl3, Ube2d1, Csmd1, Cxcl2, Mst1r, Nudt18, Arhgap32, Klhl21, Rell1, C2ORF44, Fabp3, Ppp2r2c, Adam10, Socs3, Bmf, Gpr176, Rab26, Arhgap25, Ntaq1, Dydc2, Mpzl3, Ctdp1, Herc4, Cd3g, Cdc37l1,
Hivep1, Ppid, Slc1a2, Khdrbs3, Nptx2, Rxrg, Cfap251, Nlrc3, Wdr48, C9ORF16, Dennd5b, Adgra1, Phka2, Nudt16, Tox, Uap1, Galnt9, Tmem64, Trak2, H2ac15, Grk6, Ndufc2, Blvrb, Cdk2ap2, Sft2d1,
Fam117b, Doc2a, Abcb6, Bsdc1, Ccn1, Vhl, Kcnh7, Usp37, Ppme1, Sfxn3, Ppil1, Il11ra1, Strbp, Mical2, Nr4a1, Cdk2, Rnpep, Zmym2, Zfp365, Cdk13, Ssbp3, Dusp6, Or4n5, Myl4, Ndufa2,
Tle4, Cyb5r4, Serinc2, Septin9, Srpx, Ankrd39, Tmeff1, Alas2, Ephb6, Tmem74, Kctd20, Pak5, Prap1, Rnf114, Sulf2, KIAA1462, Pdlim1, Pygm, Ly9, Lamc2, Hmgcr, Pgam5, Htatip2, Grik3, Ints12,
Tmem175, Mbip, Arid3b, Erg, Pak1ip1, Eif2b5, Ptp4a3, KIAA1045, Dip2b, Adra1d, Tshr, Cdipt, Ccn2, Keap1, Morn1, Susd4, Amigo1, Nfix, Fosb, Rack1, Rock2, Tmem200a, C17ORF75, Pmpca, Nt5c,
Cggbp1, Pak4, Smpd1, Crkl, Pim3, Gfra2, Creg2, Xpnpep1, Lama4, Cyp17a1, Fcer1a, Atrx, Cd34, Slfn5, Mrpl48, Tfr2, Gins1, Opn1mw, Maf1, Mall, Rbm18, Grm3, Klhl34, Ldb2, Nlgn1,
Tbr1, Trim21, Igsf21, Psmc2, Hip1r, Zfp661, Ccdc124, Ier5, Mta2, Prickle1, C9ORF131, Bltp3b, Zbtb16, Cd2ap, Cdh11, Raph1, Ogfod2, Pcdha12, St6gal2, Myo5a, Dedd, KIAA1549L, Tjap1, Slc3a2, Fam131b,
Galnt14

Down-regulated or lower (300):
Orc3, Atp13a4, Mrps12, Gabrg1, Cachd1, Fasl, Tbxas1, Fam178b, Irgm1, Acads, Zdhhc20, Mcf2, Crtap, Lhx5, C1ql4, Abhd15, C8ORF4, Slc4a2, Rassf8, Dhtkd1, Atp6v1b1, Bfar, Sox21, G3bp1, Cmtm7,
Eps15l1, Yars1, Sdc2, Golt1a, Carns1, Elovl5, Mpped2, Arhgap36, F2r, Hand1, Tmub1, Cideb, Pipox, Rnf222, Zfp423, Matn1, Zfp750, Scara5, Cacng4, Slc41a3, Zfp202, Prr5l, Cenpq, Gpr174, Megf11,
Zic1, Spon2, Axl, Socs6, Tmem128, Qpct, Il17rb, Aktip, Tmem120b, Rgs10, Slc33a1, Dis3l, Plbd1, Rhbdf2, Slc29a1, Lgals8, Dbi, Angpt1, Foxd3, Cav1, Wdsub1, Wdr18, Haus8, Slc6a11, Gmps,
Tpp1, Slc45a3, Rgs1, Ikzf1, Tm4sf4, Dctd, C19ORF47, Cd274, Ankrd2, Pctp, Gpld1, Dlk1, Oprm1, Spry1, Dqx1, Commd5, Il2rb, Ltbp3, Med31, Kif26b, Cblc, Aqp4, Ppox, Cacng5, Tbc1d4,
Ttc12, Plcd4, Kctd9, Mmp11, Cep55, Dhrs7, Mgarp, Dpm3, Sdcbp2, Rasa4, Eps8l3, E2f2, Cd5, Pla2g7, Lamb2, Atp11c, Cda, Adamts12, Clic6, Fam199x, C1ORF35, Creb3l3, Ppcs, Grb10, Aif1l,
Ufsp1, Abcg2, Rcan3, UGT1A3, Sgpp1, Arrdc1, Mex3a, Rcbtb2, Poc5, Fhl5, Ptgr2, Mmp15, Aimp2, Tacr3, Ampd2, Mepe, Trpc7, Bcl2l12, Nutf2, Gal, Aox1, Hyal3, Ublcp1, Cxcl10, Slc4a4,
Tnk1, Spag1, Acyp2, Galm, Rabl3, Serping1, Vpreb3, Tmt1b, Sparc, Akap8, Tekt1, Ecel1, C10ORF11, Sbsn, Stat5b, Cntd1, Amy2b, Ccdc137, Col11a1, Cul7, Adm, Cep350, Arhgap24, Nlrx1, Hlcs,
Lmbr1l, Phospho2, Nle1, Jmjd8, C3, Zbtb48, Cox10, Atf3, Slc6a9, Naga, Ttll3, Rnpc3, Itih5, Cd8b1, Nfkbie, Baz2b, TTC30A, C14ORF37, Nek5, Ehd4, Dnlz, Prelp, Art4, Slc36a4, Asah2,
Magel2, Rps13, Ptpn18, Ube2f, Erbb2, Emilin2, Id4, Foxb1, C5ar1, Cela1, P4ha2, Jaml, Dmc1, C16ORF92, Prss56, Ift52, Ccrl2, Peg10, Cby3, Mid1ip1, Fkbp14, Mrps2, C10ORF76, Tmem176a, Pttg1ip,
Kmt5c, Phkb, Gpr171, Zfp618, Clcn5, Greb1, Bambi, Mlxipl, Crot, Vat1, Ttc39a, C11ORF53, Ece2, Col9a1, Fign, Ccl19, Cmtm3, Zfp521, Pofut2, Nlrp5, Zfp608, Gpc3, Zfand5, Tgif1, Lmo2,
Tmco4, Tmprss11d, Galk1, Meltf, Slc38a4, Lama1, Kifc1, Cdh22, Renbp, Edaradd, Ret, Nxph4, F2, Accs, Adh7, Fgl2, Pdzk1ip1, Bcl7c, Zfp354a, ADH1C, Slc16a4, Fam149b, Morn3, Ggn, Isl1,
Ciao1, Ccl28, Stat3, Tbrg4, Gabrq, Card9, Comtd1, Dcdc2a, Traf3ip3, Bub1, Calb2, Tmem205, Nsun5, Arhgap22, Aldh16a1, Etfa, Gckr, Rec8, Rc3h1, Txnip, Rrad, Cysltr1, Tmem207, Dennd1b, Selenop
